Disease: spermatogenic failure 67
Species: Xenopus tropicalis
Database: Alliance of Genome Resources disease annotations
Description: A spermatogenic failure characterized by globozoospermia that has material basis in homozygous mutation in the CCDC62 gene on chromosome 12q24.31.
Identifier: DOID:0070566
Synonyms: SPGF67
Parent terms: is a autosomal recessive disease; is a male infertility due to globozoospermia
Evidence codes: IEA electronic annotation

Associated genes (1):
- ccdc62 (coiled-coil domain containing 62): implicated via orthology, IEA based on CCDC62 (Hsa)
